Export of Viral Ribonucleoproteins from Nucleus
Homo sapiens, Harmonizome dataset Reactome Pathways 2014

Link: http://www.reactome.org/PathwayBrowser/#/R-HSA-168274
Set type: pathway

Genes (30):
- NUP85 (nucleoporin 85)
- NUP155 (nucleoporin 155)
- NUP210 (nucleoporin 210)
- POM121 (POM121 transmembrane nucleoporin)
- RANBP2 (RAN binding protein 2)
- AAAS (aladin WD repeat nucleoporin)
- NUP205 (nucleoporin 205)
- NUP50 (nucleoporin 50)
- NUP43 (nucleoporin 43)
- NUP188 (nucleoporin 188)
- NUP153 (nucleoporin 153)
- NUP58 (nucleoporin 58)
- SEH1L (SEH1 like nucleoporin)
- NUP98 (nucleoporin 98 and 96 precursor)
- HSPA1A (heat shock protein family A (Hsp70) member 1A)
- NUP62 (nucleoporin 62)
- NUP133 (nucleoporin 133)
- XPO1 (exportin 1)
- NUP37 (nucleoporin 37)
- NUP160 (nucleoporin 160)
- NUP214 (nucleoporin 214)
- TPR (translocated promoter region, nuclear basket protein)
- NUP42 (nucleoporin 42)
- RAE1 (ribonucleic acid export 1)
- NUP93 (nucleoporin 93)
- NUP88 (nucleoporin 88)
- NUP107 (nucleoporin 107)
- RAN (RAN, member RAS oncogene family)
- NUP54 (nucleoporin 54)
- NUP35 (nucleoporin 35)
